Organism: Arabidopsis thaliana
Source: AGRIS AtRegNet (part 2 of 4)

DAP-seq targets, PMID 27203113, continued:
AT1G07200, AT4G08275, NAT12, HIK, AT5G22730, AT2G24395, TRM5, PBS3, BRL3, CYP71B34, RVE1, AT5G35460, ALP, MTM2, BRU6, AT2G42330, AT2G04675, AT3G09540, LIG1, AT1G63220, AT1G53800, AT2G04510, LOH2, NIP1, AT3G49115,
EBS3, HCC2, AT2G48030, EMB3012, AT1G55760, AT2G44360, AT2G25920, PAP28, AT5G04810, NAC074, AT1G19160, STY8, AT2G15240, AT1G22830, HR4, AT2G30933, PVA12, TAPX, iPGAM1, AT4G17790, PUB49, AT4G03340, AT2G06770, MYB1, AT2G26160,
AT2G36895, AT2G10980, UMAMIT16-psi, AT1G63580, AT5G42591, AT1G31720, PDIL2-2, AT3G50350, AT5G64150, AT1G19970, AT5G17560, AT3G45851, AT1G76920, RUP2, AT1G02228, AT1G43580, AT3G21810, UVH1, CYP71B13, ATHM2, AT3G48840, AMS, DBE1, TT5, AT1G78860,
AT4G06525, AT4G34960, AT5G01650, AT2G10100, AT1G58110, STZ, AT5G02460, PUM21, APL1, AT5G39120, AT1G08280, AT2G31690, AT5G28237, AT1G69990, AT1G61105, AT4G21970, AT4G16745, AT5G18700, AT4G04750, AT1G21070, AT3G24450, AT4G20095, AT4G20180, AT5G15990, BCAT4,
AT4G31270, RBL6, BGAL14, AT2G39130, AT5G15790, AT3G03620, ABCB11, OPR3, AT2G42480, AT2G11140, NTMC2T2.1, AT4G36640, AT4G22800, AT4G12790, AT2G19146, CAM1, AT2G39360, AT5G34838, AT5G55660, AT1G21065, AT3G46400, AT2G37950, AT3G06570, NF-YA6, APL3,
AT4G05230, AGL62, AT3G07230, ZIFL1, NRB4, AT3G12981, YUC5, AT1G44820, AT1G09480, AT5G51812, AT5G52280, YUC3, AT5G44575, HA1, AT1G60060, ABCB6, MIR413, NDA2, AT5G55040, CMT1, UMAMIT32, AT1G57740, AT5G28698, AT5G54300, MUS81,
CHX15, AT2G36500, AT5G43150, AT5G02830, AT4G08093, DIN4, PUP3, XTH16, AT4G14315, AT1G31940, AT2G38740, SAUR9, CUC3, RXF12, ARG1, AT3G11964, AT2G16080, SDC, OFP1, CLE16, AT4G02830, AT5G28487, AT5G17350, SWEET12, AT1G67160,
PFI, CYCD5;1, 4CL3, AT1G04040, AT4G15080, AT5G12236, ACLA-1, PHB1, AT5G21900, ROS3, QWRF8, MIR157c, AT5G48175, AT2G04036, MYB120, AT5G38365, AT1G25400, CKL6, AT3G15110, AT4G30800, AT5G33285, AT3G01520, MYB4, AT1G36925, AT1G64380,
AT4G22750, AT2G01920, ADT4, AT3G11280, AT2G26920, AT4G12870, AT4G16024, OCT4, AT2G03240, AT3G54750, AT4G16640, AT1G53790, AT2G28870, AT4G14260, UNE7, CSLC04, AT2G44383, SAB, GLIP3, AT5G36260, AT1G42400, AT1G14205, AT5G64341, AOP2, AT3G16220,
HB53, MYB305, AT4G25780, ABI5, AT2G24400, AT3G57810, AT2G43610, UPL4, AT5G01910, AT5G49580, AT1G47330, AT1G29220, AT4G22190, AT4G11405, AT1G62790, AT5G48420, AT4G04340, AT1G18700, AT5G60350, AT1G79600, AT1G60590, GDI2, AT3G58110, AT5G46295, AT1G36622,
AT3G62336, HK1, AT3G29647, AT1G09880, VTE5, SULTR3;1, AT5G05090, BUD2, WIP2, AT2G06822, AT3G15380, AT3G26530, AT3G20390, CLE42, AT2G15740, AT2G22180, AT5G47570, ATM2, AT2G38450, AT3G44590, PI4K GAMMA 1, AT2G38520, EFR, MAKR6, AT5G38030,
AT4G27290, AT3G05190, ATM, AT1G21060, AT4G12450, AT3G17265, AT1G63010, AT3G17998, CCT1, AT5G03950, ENODL15, PUB19, FSD3, AT2G13830, AT3G56408, AT4G27980, AT3G19530, AT2G16200, AT3G11590, BOP2, AT3G02910, EXT3, AT5G58620, AT2G02061, AT2G41890,
MYB92, PIN8, CYP90D1, AT3G58200, LAS1, AT4G33840, AT1G63660, AT3G09930, AT3G52070, AT3G31068, RALFL15, AT3G49040, AT2G39725, AT1G58242, AT1G02650, MET1, GDU2, AT1G52700, AT5G51780, AT2G22905, AT5G06330, ZF14, AT2G46580, AT3G07000, TRM22,
AT3G33112, AT2G04235, AT3G18282, AT4G25386, AT4G31430, AT5G10150, AT1G60760, EXLB1, PLAT3, AT4G27020, AT5G53380, CYCB2;1, AT4G11190, AT1G55615, AT5G47430, AT1G68410, ATHB13, AHG1, TCP20, AT1G07135, AGL31, AT1G22670, AT2G03955, STH, AT2G17490,
AT5G58450, AT1G06990, CDG1, BAP1, AT1G51670, STP1, AT1G47650, AT1G33102, NAC045, AT1G29530, CYP705A24, AT4G14620, AT2G21550, DAYSLEEPER, MEE39, AT1G18290, AT5G60710, AT1G60240, AT2G29670, GPT1, NAP1;1, PRA1.B3, AT3G27410, OPS, WRKY48,
AT2G28150, SCRL21, CRY1, AT5G05640, AT1G09470, HSBP, FH19, AT1G21000, TUB8, TRY, EMB2816, AT1G35300, AT4G04745, AT5G39095, BRXL1, AT2G03980, AT2G19385, AT5G47250, AT4G08330, ARF16, AT5G10580, AT2G43670, RTFL16, GL3, AT4G01515,
AT2G12900, AG, AT5G42785, AT3G53580, AT2G44130, AT1G28395, AT3G31450, AT5G35110, AT2G28140, AT5G55050, DML2, ASP3, PUM12, NF-YA8, AT1G27040, ASP4, ANAC026, MIR167d, AT3G19690, AT3G29430, AT1G29660, AT1G67950, AT5G19165, AT5G11960, AT5G60022,
AT2G02430, AT3G30380, AT3G49060, AT3G13260, PUP4, AT4G18490, MIR170, CIPK16, AT5G25420, GSTU25, AT1G36480, CRF11, AT4G00600, AT1G77330, AT3G28770, CYP83B1, TPS11, AT4G31620, AT1G18940, AT1G28760, AT1G72140, ASD1, RK1, NAP1;3, AT1G70782,
ARA12, CYCD1;1, CPK6, AT5G23235, NAC083, AT1G10650, AT1G12440, AT4G02660, AT4G01960, USPL1, HST, KUP5, KCS8, AT1G18360, APC6, AT1G62880, AT3G32980, RNR2A, AT5G38378, AT2G15850, GATL6, AT3G49160, WRKY9, AT4G15390, AT3G28900,
AT1G07280, CYP71B24, AT1G52565, FKBP53, TEM1, PLDDELTA, SLAH4, AT5G26790, GPS1, AT2G07070, AT5G37478, AT2G27650, AT3G32925, GSTU26, MYB3, scpl25, ARV2, ERL2, AT5G03060, AT3G13965, AT3G29577, AT3G09100, AT1G20540, CESA5, HMGB5,
AT4G20200, VIM2, DML1, AT1G59535, AT3G29970, AT3G42730, AT5G59530, AT3G26670, AT1G09250, NAC1, AT1G44030, chr31, MYB101, AT2G27940, AT4G28030, UBC7, AT5G55770, AT1G30640, AT3G29740, AT2G03630, SPA1, AT3G19970, FBA6, WAK1, AT5G57123,
AT2G25800, MS5, ALDH11A3, MIR166f, AT1G78730, AT1G45243, SCRL19, Phox3, AT2G10555, AT1G17200, AT3G07500, SPL14, AT2G19610, AT4G37030, HWS, AT1G32049, AT5G16980, PRP3, AT2G31740, TLP6, AT3G61410, AT1G43820, WRKY42, AT3G29797, PPa3,
VHA-A2, AT3G25700, ROPGEF2, AT3G02100, AT5G67200, PLT2, TLP1, CYP71B9, AT1G04830, PAE2, PFD5, AT1G45110, GRI, AT4G02400, PEP7, AT3G07700, AT1G13880, MAF3, MBD10, AT1G57590, AT5G57100, IQD30, AT5G19250, emb1974, AT1G36910,
ERF15, HTA10, AT3G44940, IQD13, AT4G25845, CCS52A2, ATM1, AT5G20110, AATP1, emb2444, AT2G20230, AT4G19980, AT2G47410, AT1G12990, HIPP27, RAN4, AT2G41590, AT5G02140, AT1G35570, AT2G05760, CIPK22, AT5G18900, AT5G01542, NFU2, sks17,
MBD13, AT3G09690, GC1, AT3G48410, AT2G34224, AT1G79740, UPL1, CBSX5, ATG8C, AT3G45680, ERF3, AT5G19340, AT1G51805, CDKC2, AT2G18600, AT3G22970, BBX15, ELIP2, AT3G50270, REF4, AT1G50650, AT2G45403, AT3G61670, AT2G44280, AT3G07620,
ABCG30, ALY1, AT4G04090, AT3G54730, AT2G29263, AT2G42290, ZFP8, TIM44-1, ABR1, ICDH, AT5G51340, AT3G48830, AT2G33620, MIR163, UGT84A4, AT3G61800, AT4G17240, AT1G67120, AT1G34600, PLL2, AT2G24880, AT1G68470, AT3G52660, A/N-InvD, AT4G15545,
AT4G16444, AT5G18990, eIF4E3, GLYI7, AT1G22200, NAC100, AT1G18910, emb1997, AT4G23390, AT5G15420, CDI, RAB28, SGR4, AT4G22620, AT5G01590, PLP8, AT1G02890, AT5G21222, AT5G54400, AT3G28923, AT1G76911, AT5G46520, PEPKR2, AT3G46540, SPH1,
UNE4, AT3G62270, AT5G12930, AT1G17495, AT5G54760, AT2G25690, CSLC5, AT1G30290, DCL3, HS1, MEE26, AT2G30115, CYP96A5, MIR852, AT4G26290, AT2G23093, AT5G52700, BGLU22, AT5G47590, AT4G20840, PYL7, CRF2, AT5G57970, MYB33, AT4G32175,
AT3G13560, AT3G05980, AT4G24140, PUM9, AT2G44798, AT1G28510, sks14, DAU1, OPT3, AT5G53840, AT5G67290, AT2G33360, PUB25, AT4G28260, UBP20, AT1G22110, AT3G14200, AT1G24577, AT5G45590, TRM7, UAP56a, HMGS, RGS1, AT4G14530, AT1G62660,
AT4G39630, AUF2, CCT, ATPXG2, AT4G15160, AT1G62886, AT4G09500, AT3G10300, AT5G50345, AT1G47480, AT2G19940, RIF10, AT2G05780, AT3G42535, AT3G29080, AT3G53550, AT4G18630, AT5G20560, MYB28, FD1, FDM4, AT1G70200, HAM1, CKS1, AT1G23724,
AT3G43650, MAMI, AUG2, PIL1, AT1G77820, AT1G33055, AT4G31450, DEAR3, AT2G38500, AT5G38760, AT1G29870, AT4G09644, AT1G21975, AT3G51410, AT3G43571, AT5G65960, SMO2-1, AT5G25030, UGE5, AT1G75388, AT3G22104, MYB53, AT2G41020, AT2G02515, BGLU17,
AT1G48540, AT4G16660, SMO1-1, AT1G57840, PYL2, AT1G49310, AT1G32360, AT2G24625, CRLK1, AT5G64343, AT3G02242, AT1G75710, AT1G04490, AT5G39770, AT1G53820, PIP2;8, EBS5, AT1G76940, RPL15, AT5G49860, AT3G18900, AT1G12070, AT3G15330, AT1G25275, AT5G25360,
RCY1, AT5G44286, LETM2, AT3G16600, RPT2, CYP71B27, AT4G30880, ENP, MS2, FT, DIN2, AT5G60470, AT1G36230, G-TMT, RBL2, AUX1, AOS, AT4G28840, NAC032, AT3G49050, AT1G21835, AT3G16160, AT5G58520, CINV2, GRP3S,
AT2G39851, AT4G05490, AT4G09584, AT1G22350, ATSDI1, AT2G15760, AT5G67411, SAP130b, AT1G55000, AT3G10912, AT5G64980, AT1G01320, AT5G50970, ARC5, MIR160a, ABCB9, AT1G26580, SERK4, WPP2, AT2G34730, AT5G50120, FMO GS-OX4, AT2G23700, AT1G76640, AT2G41980,
AT4G12540, AT2G44670, AT1G29030, AT1G47380, AT4G24610, AT4G01380, AT2G17530, AT5G27220, MC9, TIP2, AT2G05910, AT5G43180, AT1G53930, AT2G44860, AT5G08300, ARF1, AT2G31090, AT3G13610, AT3G27809, EDA40, MLO2, ATSYTF, ATG12A, AT1G03040, ATL63,
AT2G18860, SP1L5, MEE40, AT1G52905, AT3G59052, ECI1, RAV1, AT1G24090, FTRA2, AT3G62320, AT5G32345, AT1G51000, KCS4, MYB57, AT5G08520, AT5G26233, AT5G67455, WRKY54, AT5G10780, AGL91, AT2G24280, LOG6, BRL2, AT1G61770, AT3G43730,
AT4G28340, AT5G18720, MEE5, AT1G68710, NCED5, AT-HSFB2B, MRN1, ATL43, AT3G28710, AT4G39985, AT5G32060, UVR8, STN7, AT1G77810, AT4G39550, AT1G52900, AGP5, AT1G66690, AT1G69760, AT1G25300, AT2G05970, AT2G03300, AT5G58110, AT5G10570, AT5G65300,
AT1G69470, AT3G03270, AT1G14240, AT2G20993, SCAMP2, AT5G10820, AT4G09130, KCS12, AT3G14860, AT5G05965, HHP3, AT5G55370, SWEET8, AT3G10330, SDH1-1, ATRX, IPMI2, TPPG, AT5G06660, AT3G03940, AT5G50450, AT1G01920, AT5G03700, AT3G26910, RR10,
AT4G39170, AT4G36580, CSLE1, AT5G28776, AT2G01330, NAC049, AT4G06497, AT5G64500, MYB79, AT5G24390, AT3G57310, ABCC12, BPC2, AT1G52990, AT1G29120, RTFL17, NIC3, AT3G42830, AT5G35230, AT4G08692, ARF3, NAKR2, AT5G35116, UGT76E11, AT2G24800,
CES, AHP4, MIR426, AT1G01260, SDG40, AT2G40130, COL5, AT5G12460, AT5G07310, VGT1, AT1G31163, AT2G02103, HSI2, AT3G13000, AT5G64790, AT2G15720, KAN3, AT1G36485, AT3G52285, AT4G32160, AT4G02140, AT1G67060, AT1G14500, AT3G45093, AT3G56570,
MYB3R2, AT2G28360, PMR6, AT1G17340, AT4G26940, AT1G34640, AT1G69170, AT5G28500, AT1G67480, SPL11, AT5G28830, AT1G73390, AT5G66150, GRXC2, AT3G24130, GRF2, MYB108, AT1G60380, AT5G50136, AT5G38100, AT2G31981, AT2G42750, AT5G45275, AT5G37570, ATR,
AT2G26230, AT1G68970, AT4G13285, AT5G04380, AT1G73210, SPA3, GA20OX3, AT4G06496, AT5G10110, AT3G01720, AT5G28469, TPS1, WRKY29, AT1G18335, AT1G41750, AT3G58330, AT3G21710, AT1G49730, NF-YA10, RAP2.7, MEE69, AT1G54920, AT5G62440, CYP94B2, AT1G02370,
RABE1b, SEC3B, AT2G43386, AT4G04980, AHL22, ATCSLA09, AT5G02070, AT1G72141, AT4G28790, AT2G34480, AT5G52750, AT1G44120, AT3G47830, AT5G32975, ELM1, TBL22, LBD29, AT3G07720, AT2G23040, AT2G15840, AT5G28641, CYP708A2, BT4, AT5G15780, DGS1,
AT2G36700, AT5G63740, EMB2729, AT2G11690, UMAMIT35, AT4G05635, AT3G29618, AHG2, NST-K1, ACD32.1, AT5G37550, AT1G77620, AT5G11230, XCT, RKD5, AT1G26190, AT3G07570, AT1G03250, AT2G44340, LD, AT4G20470, AT3G25210, ddf2, ARP6, AT3G61950,
CVP2, AT1G76980, AT3G17030, AT1G69680, NADP-ME1, WRI1, AT3G56870, AT1G64150, UBC3, AT5G08075, AT1G66173, AT1G33930, MIR390a, AT5G50330, AT1G70590, EXL2, AT2G13363, AT3G25260, TOC159, AT5G41730, OMR1, AT1G13810, AT1G13370, RL3, AT2G18810,
AT5G50361, AT1G36580, AT2G18690, RLP56, AT1G76800, DAF1, PSAH-1, AT1G03820, MED19A, AT2G03650, SHM4, ATSPO11-1, CYP51G1, AT3G46600, AT2G31271, AT1G28455, MES11, AT5G49920, AT5G50350, AT5G27370, AT1G22065, AT1G36936, SEX4, AT3G09050, AT2G28130,
PHT1;1, AT4G06528, AT5G49540, CYP71B6, AT1G56320, AT4G14358, AT3G17190, AT5G35111, cPT4, GUS3, AT3G15410, AT2G36720, AT3G21570, AT1G30200, AT2G35387, ADC2, AT1G42350, RXW8, AT4G10060, AT4G26210, AT5G67390, RALFL4, ATUBC2-1, AT1G13240, AT3G25570,
RLP6, TCP16, sks8, AT1G67790, ARLA1B, AT5G12310, MIR166g, AT5G46890, AT4G00200, AT4G29100, AT1G52615, SUT2, DAR6, CPT, B73, BRI1, LEA18, AT2G40630, THI2.2, AT1G51890, AT4G25260, HB2, AT1G21220, AT4G34975, PLC4,
AT1G29090, ATH9, AT1G21590, AZG1, GLR2.9, AT1G29700, TH1, AT1G10657, AGL98, ATS, AT3G52220, AT2G26500, AT4G27720, AT4G38810, AT4G21820, AT1G35830, AT2G18323, AT1G65810, GATA6, NUDT12, EDA12, AT3G43291, TPR2, HAOX2, LYK5,
AT2G44420, AT3G25495, AT1G36763, AT3G52510, UGT71C2, AT2G41312, NRT1.8, AT4G28811, AT1G51610, PUMP1, AT1G36880, MIR395e, AT1G79640, AT1G48530, RTFL13, ECT11, AT3G45620, GRF8, CIPK13, TAT7, PIP3, AT4G14165, NAM, CBL10, AT3G07150,
ABCA5, AT1G53705, UBQ12, HCAR, AT3G26235, NRT2.2, AT4G21260, AT4G24200, AT1G23240, UCP2, AT5G43920, AT4G16500, ELF5A-1, ATS9, TAS3b, AT4G27560, ATCSLA15, BAG1, cdc2cAt, AT2G37600, AT1G28410, AT5G58005, AT3G07350, AT4G33890, AT5G32450,
NIT3, AT5G57170, AT1G64065, AT1G72500, PQL3, PHV, LSM8, COAD, emb2394, AT2G06912, AT5G02530, AT5G13140, HMA4, AT3G06545, TSF, AT1G32375, AT2G03010, AT2G32295, AT5G20170, GT13, AT5G21060, AT1G14630, AT5G10340, ATB' ALPHA, ALE1,
AT4G22230, MHX, CPK9, AT5G18460, AT5G09430, SARK, AT1G74570, AT1G22040, AT5G47940, NRPB8A, KP1, AT4G19450, AT3G14060, AT1G47780, AT1G35630, SQN, PUT4, AT3G43710, TRFL5, AT5G59480, AT1G71080, AT1G15130, AT3G32029, AT3G06590, GXMT1,
emb2737, AT2G03250, GA20OX2, AT4G14270, XRN2, AT4G26120, AT3G58000, AT1G56242, AT1G49280, AT1G21810, AT5G46190, CNGC13, AT5G59330, AT2G13118, AT5G16040, COR314-TM2, TET3, GATA19, ZW2, AT2G33830, HBT, AT5G25970, SPDS3, AT1G72720, MIR832,
CBL1, AT5G20440, ATL4, AT4G39420, AT3G31440, AT1G22750, AT1G15090, AT2G25970, AT5G64130, DFC, AT5G11140, HMA2, MIR162b, ARO2, AT2G21510, AT3G48344, AT5G24170, EMB3103, GNL1, CS26, AT5G37610, AT5G17262, AT2G47670, AT5G35945, AT4G24760,
AT3G44400, AT1G63295, AT3G43110, RBP31, APT4, AT4G13620, AT3G50230, DGK6, AT3G09870, TOM2B, AT3G60980, AT4G10895, AT4G10490, BSK7, AT2G25530, AT3G19900, AT3G47800, AT4G20250, AT2G05530, AT1G35700, AT5G54365, ATX2, AT3G62040, AT1G65032, GLY3,
BRG3, AT1G63770, OFP12, MYB118, AT5G65990, AT5G63440, AT5G45720, LCR33, AT4G12617, ST2A, AT4G03370, AT1G50060, RAD23A, AT5G47130, AT2G10602, KCO2, AT1G04360, AT3G15940, AT1G69480, COR47, ABCC2, AT1G17970, AT2G17300, AT2G31860, AT4G38340,
AT4G32870, AT4G07965, PUP12, AT1G01830, AT3G52170, NHX1, DRP5A, AT1G01840, AT2G33640, AT3G50640, SCA3, RLP23, AT1G48750, SAR1, AT3G19680, MIR837, SRO3, AT5G39995, RABA3, AT5G37590, AT3G21670, SBP1, NPSN12, AT1G43310, alpha-ADR,
AT3G15570, PPCK1, AT3G58510, AT5G37210, AT5G11680, AT4G23120, IMPA-8, AT4G13160, AT3G58193, AT5G01170, AT1G11380, AT1G69580, KAO2, AT5G10990, AT1G47430, AT1G33550, CalS7, AT5G44150, AT4G15120, 2-Cys Prx B, AT4G01925, PLPB, ARF11, AT2G04250, AT2G42660,
VPS41, AT4G25580, AT4G36960, BEE1, AT1G54790, RGA1, AT4G36560, AT1G62510, BME3, ABCB22, AT5G28470, AT3G16280, TIFY10B, AT1G21960, TRM11, MPK19, AT1G06690, AT2G06280, LARP1a, AT1G50020, AT3G21945, AT3G23040, AT1G29980, AT1G05920, AT3G03680,
PAP7, AT3G17410, AT2G35850, GIK, AT5G45700, AT2G05350, SRP2, AT1G21738, RD20, AT1G77040, ACX4, AT4G08520, AT5G43670, AT3G49890, KMS2, AT1G47540, HSFA2, EXGT-A3, AT5G60800, AT5G66390, CYP711A1, IPT7, AT3G62590, HDG3, AT1G28150,
AT1G71840, AT5G03990, AT5G09500, ERO1, AAE16, AT4G14819, PAP2, ZAC, XYL4, UGT75B1, AT4G14060, AT2G16405, AT3G50090, CKL13, AT1G36450, CHUP1, SVP, ACDO1, AT5G26114, FBL17, XTH32, AT1G11175, GYRB3, AT5G25430, PSY1,
AT3G48185, CIPK3, AT3G63095, LBD1, SPA4, AT1G80930, SOS2, UCP5, HB-3, CP1, PHYD, AT5G01200, AT5G21105, AT1G16680, AT1G01540, AT3G18860, UBP2, AT4G07970, AT5G12450, PLL3, NPR3, AT3G28420, FdC2, CRSH, AT1G57630,
EXT4, AT2G28085, AT2G44600, AT4G17390, AT1G70990, AT4G24652, MYB47, AT3G03000, AT1G65180, SMB, ACI1, FAD8, EDD1, AT1G11820, AT3G05400, AT5G46580, AT5G54720, AT5G40250, AT1G26620, AT2G03280, EP1, AT2G46780, DUR3, AT3G33070, AT5G20740,
SPI, AT2G20740, AT5G28824, AT5G28463, AT5G29029, UGT76B1, AT4G16146, ANL2, AT1G10000, AT5G65340, AT2G16592, AT1G79420, AT2G43018, UPL6, AT3G12915, AT1G20065, AT1G48325, ASL5, AT4G21216, AT4G04693, MYC2, AT3G02250, AT5G62350, AT2G37140, AT3G53010,
TRX-M4, AT4G16935, SNG1, MSRB5, AT3G26070, CBF4, PUB8, PRL1, MGDC, LTP, AT2G04300, AT5G04780, VPS26A, AT5G61220, AT3G60710, ERD2B, AT3G26750, AT5G35735, MT3, AT1G16870, AT1G57570, AT5G04090, LCR10, AT3G46890, G6PD1,
HGL1, AT5G60750, AT5G15040, AT5G04310, AT1G31040, AT2G18590, SULTR1;1, AT1G22470, TT10, AT5G06120, AT5G61670, YUC2, DUF9, AT3G55890, AT3G30370, MIR166a, GA20OX1, GSTU24, AT1G13530, AT3G60660, ABCB15, AT3G49551, AT1G76590, AT5G37970, AT3G13190,
AT5G02021, MIR414, AT2G39950, MCM9, AT2G39650, AT5G51790, AT1G42450, AT1G80180, AT5G55750, AT5G46120, AT1G77830, AT5G26015, AT5G48605, AT1G50190, SRF3, AT3G19520, AT1G18950, RA-5, AT3G04250, AT1G72100, CR4, AT5G39960, AT3G57590, AT3G42542, cwINV4,
AT1G52600, LTPG1, RMA3, CAT3, RIK, ATXRCC1, AT1G52120, AT2G34610, AT5G10650, TRN1, AT3G07820, WOX13, AGP24, AT2G22820, AT5G66985, AT1G42490, JAC1, AT3G33058, AGO10, SCE1, DEG14, AT4G34180, AT2G45920, TRE1, AT4G11680,
AT3G24600, J11, AT3G10680, AT2G12760, ZYP1a, CIPK18, AT5G09450, AT4G39020, AT1G15670, RDUF1, AT1G62370, NTT1, NRT1.5, AT2G34950, AT1G63640, NF-YA7, AT2G40815, CYCB2;3, AT4G10630, AT2G10970, ERDL6, UBP19, AT5G54064, NRPB5, LHCA2,
DRS1, AT1G23040, AT1G77746, AT5G16240, AT3G02960, AT4G35980, AT1G73440, TTL4, AT3G55677, MIR160c, PHT3;3, AT5G50360, AT2G13851, scpl35, AT3G11385, TBL32, MYB95, CIPK25, AT1G60630, AT3G43726, AT5G48310, EMB269, AT4G10480, RPS17, TOM1,
RIP3, DES-1-LIKE, AT5G56810, EARLI1, AT5G58930, AT5G49140, AT4G31930, DGL1, AT4G15630, AT1G53210, TPR15, AT4G08345, CYP79F2, AT4G22030, AST56, BBX28, SFR2, TBL38, PDV1, AT1G79130, ERF8, AT3G32917, AT5G59760, RFC1, AGL82,
MYB11, AT5G22850, PUP15, AT5G58880, AT5G57181, AT4G35985, AT2G27315, AT3G28570, AT1G52696, AT2G45023, AT1G55205, IRE, AT4G39760, AT1G68350, ROC2, AT3G57780, BSK1, AT1G78230, MIR834, AT4G29970, ROP10, AT1G51990, AT5G13250, CER10, AT3G61680,
AT1G36210, AT1G28240, AT2G24617, AT2G42955, bZIP5, NUDT6, AT5G28230, AT5G55830, AT1G78420, CAT7, AT3G22142, AT1G30475, AT1G07990, RAD52-1, PKP-BETA1, AT4G31441, AT5G28926, AT3G50580, AT5G66950, AT1G60680, AT1G78400, ST4B, VLN4, AT5G56920, AT4G24050,
AT1G04670, AT5G28897, KTF1, ATG18G, AT2G42110, AT4G25410, AT3G11690, CYCT1;4, AT1G26140, RIC5, MYB31, LBD37, AT4G20810, AT2G43960, AT2G38255, ACT7, KIPK, AT1G64330, AT5G45760, AT1G77145, RLP55, AT5G19730, AT2G28315, AT1G74929, WRKY26,
DFB, bZIP23, AT1G22520, AT2G17140, AT1G11030, EIF2 ALPHA, AT1G12960, AT5G40945, SPPL4, SAR2, AT1G79770, AT3G07510, AT1G61353, AT1G22460, AT4G08260, MEE8, DEL1, XLG1, AT5G66910, AT5G40316, AT1G80880, AT1G22100, AT3G42924, AT1G04150, AT1G35710,
AT1G60890, ATERDJ2B, AT4G14230, AT5G63930, GDPD2, AAP6, AT3G61560, PID2, AT1G47655, APD1, TOM20-1, AT2G13090, AT3G42206, AT2G28540, ABCI14, AT3G44516, CLE43, AT1G29195, TTN7, AT4G22770, AT4G39838, AT3G19370, RH39, WRKY66, PPOX,
AT3G21600, AT1G25570, AT3G29255, NIA2, AT4G14746, BZIP27, AT2G35820, CGLD27, AT3G03400, AT5G37930, SUVR5, RR21, PFK3, RDUF2, SWEET11, AT1G04780, AT1G01310, AT1G77730, AT3G51280, AT4G20080, AT4G19580, AT5G66650, AT3G14380, AT5G41540, AT4G19730,
AT1G55100, GID1A, DCL1, AT4G39840, AT2G11720, AT4G03695, MYB87, AT5G18840, AT5G28570, UKL2, AT3G02750, mtLPD1, AT2G02620, AT3G20760, AT1G62730, AT1G36220, AT1G63490, AT2G19920, AT4G02160, NCED9, AT3G21100, GPX2, AT3G12440, UBP18, SPA2,
DIP2, AT2G46690, AT1G51160, AT1G34350, AT1G27710, ECA3, AT3G26561, AT1G62650, AT1G19230, AT2G26800, AT1G22140, AT1G72430, AT1G75920, AT3G48200, FPA, UGT76E1, ITPK4, BON1, DWF1, EMB25, AT5G66820, TMKL1, CH1, HB40, AT3G19850,
AT3G47680, AT2G02880, CIP7, AT5G56865, AT1G31072, AT1G20170, SHM1, AL4, WRKY4, AT2G24950, AT1G34042, AT5G55970, AT1G70570, AT5G06220, NIP1;2, AT3G44805, AT4G37810, AT1G22700, emb2204, DL1D, MIR858a, ftsh3, AT4G33490, AT1G62240, AT3G05425,
AT5G14650, AT1G62050, AT3G22240, AT5G14360, AT5G22550, AT3G49350, BGAL4, FRO6, AT5G53590, AT1G63410, AT2G19060, AT3G23880, AT4G19410, AT2G23650, AT5G56369, emb1138, AT5G12043, AT4G00467, AT2G33010, AT3G02740, AT4G02230, TPPC, AT2G24080, AT3G16560, AT5G51590,
CDPK9, AT3G30740, AT5G46140, PUP19, BRM, LYK3, AT3G29077, AT1G02350, AT3G45285, CYP71A20, AT4G16045, AT3G28810, AT4G18422, NAC019, AT3G57070, AT5G44970, AT4G22470, AT3G43955, AT4G28397, AT4G32330, SMT3, RGP1, SWEET13, EIL2, Pnsl5,
AT5G58300, AR781, AT2G07760, NLM1, AT2G39805, AT5G37160, AT1G26920, AT2G44060, SDN2, AT1G74460, AT3G45900, AT3G17845, AT2G38300, AT1G35560, AT2G07720, ERG28, AT1G53560, AT3G28153, FER3, ABCG22, AT5G62280, AT2G17940, GRF1, CB5-E, ULP1D,
TOM3, PGSIP3, AT1G66480, AGC1.5, AT5G48240, VIN3, RCN1, AT1G36240, RLP21, AT3G58310, AT4G01580, AT1G48510, AT4G34220, AT5G27560, AT2G11870, AT1G70960, AT4G36600, AT2G31370, AT5G15690, AT1G20070, MYB13, AT1G68140, AT3G30330, FEY, AT2G40925,
SOB3, CYP93D1, CSLG2, AT1G30090, WRKY18, ABI3, AT5G47700, AT3G02640, KAT2, AT4G32860, AT1G06470, AT4G10910, GATA13, TBL10, AT1G43040, AT2G26440, MYB105, AT4G11350, AT2G38240, AT1G73325, MIR864, AT1G77280, ATG8G, AT5G53880, PHOT1,
AT5G56350, JAX1, LHT1, AT5G57820, AT1G12030, AT4G02170, AT3G15530, AT3G60080, AT2G05220, AT2G09850, CKX6, AT2G16210, ERF4, AT3G20710, ER, AT1G06590, AT3G57680, SWEET17, MYB94, AT4G19095, AT3G19100, AT4G20220, AT5G27043, AT4G32475, AT1G01910,
AT4G17420, AGL72, AT1G09710, RHS6, AT3G45750, GALK, AT2G06600, AT1G15560, AT3G47280, SOS1, AT1G23052, CYCP1;1, AT3G49210, SBE2.1, AT5G17610, CPK29, AT1G34740, BZS1, LBD38, PMI1, ARC6, AT1G21630, AT4G21740, GTR1, AT1G29850,
AT1G44050, AMSH3, AT3G52920, AT3G43158, AT1G53860, SUVH1, AT5G15845, GR-RBP6, AT4G12690, RPP5, AT5G47980, AT1G10810, EMB3126, AT3G43570, AT1G04880, SAUR21, AT2G36520, AT3G60690, AT3G59640, AT3G59850, AT2G21010, SRS6, AT1G61430, AT1G36510, AT4G00170,
ADR1, MEMB12, AT2G21160, IQD16, AT3G53990, AT3G52470, XBCP3, HERK1, Mik, AT5G46915, CYP76C3, iqd33, AT3G28040, NAC060, AT1G22730, ABCI16, AT3G19480, AT5G67140, AT3G51540, AT1G70505, AT3G06019, AT5G14080, AT5G67410, AT2G35170, HB31,
PUM19, MIR396a, AT3G49490, AT2G32170, AT1G51230, AT2G38890, RCD1, PYL6, AT5G38210, AT1G19835, DAW1, TBL13, AT5G27280, AT4G06750, KUP6, AT5G37150, AT3G51140, AT4G04320, AT3G57940, AT4G27595, SHL1, AT5G42405, PAR1, AT4G10370, SR45a,
EMB1586, AT3G45800, AT2G37435, AT4G29310, AT1G19460, AT2G11610, AT5G01950, AT5G36960, AT3G44610, AT1G53610, GASA1, AT1G11700, TRB3, DOG1, AT1G48330, RPL12-B, AT3G55290, AT1G63240, AT1G35900, AT5G09210, AT2G38380, AT4G00165, LGO, AT3G50380, AT5G41614,
AT4G36000, AT2G37730, AT1G08845, AT5G56140, AT1G02816, AT1G77600, AT1G47813, AT1G25260, AT1G73850, ATG13, AT1G64190, AGT2, AT2G25737, NAC077, AT4G27270, AT1G38185, KUP11, WHY3, TOPP4, ARFA1D, AT5G45840, AT4G09420, AT5G66340, AT1G56230, SOT7,
CYP79A3P, SPO11-2, AT4G16550, NIG1, BIN4, IDD12, AT1G19830, AT5G44820, AT2G32580, TPR1, ABCG34, COBL2, AT5G37760, SDIR1, AMI1, AT2G25380, AT4G06612, RLP35, AT5G08600, MAC5B, SUVR1, AT3G50400, SCPL45, AT5G25050, NodGS

Transcription factor: IDD4 (AT2G02080)
